Organism: Saccharomyces cerevisiae S288C
Source: Saccharomyces Genome Database phenotype annotations

Genes whose perturbation gives this phenotype (1):
- VMA16 (H(+)-transporting V0 sector ATPase subunit c''): null, classical genetics PMID:32291875

Phenotype: metal resistance: increased (cobalt dichloride)
Parent terms: is a metal resistance: increased
